# ZNF775 (zinc finger protein 775)

Organism: Homo sapiens
Source: ChEA3 tissue library, cervix
Content: genes co-expressed with the factor in samples of this tissue

Co-expressed genes (300):
PMF1-BGLAP, ABC13-48559800H2.1, NUDT4B, NUDT4P2, ASPRV1, ZNF792, SHANK1, MTX1LP, RP11-475E11.9, ZNF385D, RPL7AP66, HMGN1P16, RP11-717K11.2, DOK1, SIX3, GAPDHP68, HMGB3P24, IRX2, RP11-1021N1.1, ATP5MC2P4, BCLAF1P2, CT45A8, CBX3P9, RP11-788M5.3, HABP2,
OR2A2, RNF5P1, CT45A9, DNAJB5P1, RP11-638L3.4, ZNF683, KRT18P36, GNRHR2P1, FOXJ1, CH507-9B2.1, MYADML, RP1-203P18.1, SYCE1L, TRIM67, GLDN, PDILT, RPSAP6, CCL26, USF1, F8A2, KCNMB4, HTATSF1P1, ADRB1, RP11-820K3.2, RP11-350G24.2,
FBXL17, AC091493.1, RP5-928E24.4, CTD-2062F14.2, USP27X, SLC22A2, GNG3, ODAD3, GRIA4, LRRC4C, RP11-29H23.5, LRRC27, TPI1P1, PAK5, DCAKD, RPS3AP46, AC005086.2, GDF5, RND2, RPS2P45, SHROOM1, CTD-2521M24.13, SLC26A4, CD3G, GLRA1,
OPRK1, ENPP1, RNF122, NOVA2, MYO3B, ARHGAP44, ADAM5, PPIL6, DAPL1, CELF5, SPATA4, SERAC1, ITGAD, GCM1, TBR1, KLHDC1, AC008686.1, RP11-325O24.5, UBTFL11, CDKL1, ZNF66, NKX3-1, IPO8P1, LLNLF-187D8.1, AC083899.1,
CACNA1E, ADAMTS18, GNPTAB, FOXB1, MUC17, NTNG2, CPEB1, SLC25A48, FAM234B, NOVA1, AC002310.17, IL1RAPL1, RP11-266L9.1, CALHM1, GPM6B, TNNC1, ELAVL3, MEMO1, GDE1, NIFKP4, LMO3, MED15P9, DOK2, PAX5, CDH7,
KLK2, FKBP9P1, TCEA3, MS4A4E, ABC7-42418200C9.1, NT5C3B, EMCN, PSG2, POU2F3, SH3GL3, DCLRE1C, GPR35, HNF1B, AMER3, KIAA0930, RP11-362F19.2, KLK7, KCNT1, AFMID, CDH4, DPF3, ANKRD13D, BTBD7P1, RP4-569D19.5, AC013470.6,
ENKD1, KLHL30, RP11-349N19.2, MIR9-1HG, ZNF286B, TSPOAP1, VAMP2, CTD-2165H16.3, CT55, SLITRK4, C9orf78, LYPD4, HMGN1P14, TCEANC, MS4A10, MAST3, ITPRIPL1, PPIAL4G, KBTBD7, CACNA1D, FAM149A, SYCP3, RP11-288C17.1, AC074141.3, OTUD7A,
LRRC19, RP11-483G21.3, PRR15L, FAM76A, ZNF444, RNASEH1, ZNF284, STK31, POPDC2, RP11-154D6.2, ZNF514, RILP, FAM110D, MIGA1, NEUROD1, CNGB1, AC004386.4, DPP6, ZNF333, FAM124A, LRRC37A, RAB12, FOXP2, CTD-3105H18.18, BAG4,
RIMKLBP1, KXD1, ALDH1B1, PPARA, RND1, MSX1, U2AF1L4, RP11-345J4.3, ICA1L, GATA6, ZSWIM1, RP1-34L19.1, DOK7, ME2, RIPPLY3, ZSCAN4, RP11-24B13.2, KLHL34, PRCP, ASGR1, SARDH, DGCR6L, ZNF483, BTN3A2, ANKS4B,
SLC35G5, SLC25A42, EIF4BP7, PCDHGB6, GPLD1, PIGX, DLX6, ZNF836, ADCY9, UBE2D4, SLC36A3, GBP1P1, CTC1, MDGA2, PDE11A, NOG, SCUBE1, RHD, EMX2, KB-1980E6.2, IFT81, BROX, RP5-994D16.11, MOV10L1, RBM43,
ATP8A2, ZC2HC1C, CTNNA2, MAPRE2, ETHE1, RP11-628J14.1, SGF29, FIS1, ZNF578, SPMIP5, AC000367.1, FGF8, DNAH2, RP11-451G4.2, WBP2NL, NGEF, SRGAP2B, DAW1, SLC60A2P1, TFAP4, HNF4A, CEBPZOS, CELF4, B9D2, TLK1,
CACNA1A, ZNF570, CCNDBP1, FAM27E3, LIN52, OR8B7P, LDAF1, PCNX2, BAP1, PIP5K1B, ZNF511, FAM184B, PLAG1, HRNR, GSG1L, FAM171B, BPNT1, PPM1N, MOGAT3, ITFG1, DLGAP1, FILIP1, CFAP157, RBM20, SHOX
